Transcription factor: ZNF852 (zinc finger protein 852)
Species: Homo sapiens
Database: ChEA3, GTEx co-expression library
Content: the 300 genes whose expression follows the factor's most closely across GTEx samples

Co-expressed genes (300):
ZNF224, SERPINE3, TIRAP, ALG10B, ZCCHC7, SMCR8, ZNF264, ZNF619, MRE11, ALG10, TMEM131L, TIFA, SRSF10, ZNF765, ZNF557, ZNF669, EIF2S3, GTF2H2C, ALG11, ZNF701, AP3M1, ZNF845, TRIM56, SLC30A6, ZNF417,
CYB5R5, SLC71A3P, ZNF81, ZNF699, TRIM5, GNL3L, NFKB1, SPTY2D1, DENND4A, TNPO3, TMPPE, LNPEP, BCDIN3D, SCAF11, UBL7-DT, OCLM, NPAT, SLC7A6OS, PHC3, NME6, MOB1A, NCOA3, SEC24A, RIC1, ENTPD1-AS1,
SLX4IP, ZNF155, VRK2, HELB, PSMD6-AS2, ZNF597, ZNF813, ZNF805, ZNF45, BLOC1S5, SCYL3, SLC10A7, ZNF93, CXorf38, SLC35E2A, MIS18BP1, ZNF277, ZNF808, HPS3, XRN2, ZNF26, SRBD1, ZNF322, ZNF526, GATC,
TRIM34, NOA1, SNAP23, NSMAF, SP100, SLC60A2, EIF2A, MGAT2, DDX6, DCLRE1C, GDAP2, UBE4A, ZNF490, ZNF66, N4BP2, EBLN2, AP4B1-AS1, NIN, ZNF850, TNFAIP8, STAG1, RNF169, ZNF816, EXO5, UTP14A,
RAB3GAP2, ZNF468, STAG2, PGBD4, IRF2, RECQL, CWC22, PUS10, TMPO, TTC9C, GABPB1, WDR76, LRRC57, ZNF611, ZNF799, ZC3H7A, M6PR, POLD3, ATF6, ING3, UBE2J1, RSBN1, ANAPC1, HMGN4, ZNF878,
ENTPD1, SAAL1, INTS8, PAXIP1-AS2, BORA, ARL17A, NIPA2, PMS2P3, H4C16, MR1, ZNF654, RBM27, ERP44, TYW5, ANKRD49, PRPF18, SMNDC1, INTS4, DDX18, ZNF225, FBXO22, EED, MITD1, ZNF670-ZNF695, VPS26C,
ALG12, LSM8, ZNF397, PTPN22, ITGA4, GLUD1P3, ABHD13, WASHC2C, BCL2L12, SMC1A, SMG1P1, POLH, ASB7, ELF1, TAF2, EIF3D, ZNF718, NOB1, ZNF84, ZUP1, NUP153, PMM2, ZNF888, CEPT1, MASTL,
ZNF79, LSM6, RFC1, SUZ12, DNMT3A, ZNF620, PGGT1B, EDEM1, MFN1, TTF2, ISY1, RNF111, DDX46, WASHC4, KIN, NONO, NSUN3, MTDH, SMG1P5, ZNF581, STK4, MCMBP, ERI3, TGS1, REL,
ZNF791, KLHL36, CCDC32, POMK, ZNF625, EIF2D, FBXO5, CD48, TMX1, CCNG1, ZNF292, CD58, CDKAL1, MYNN, GTF2H2, ANKRD44, POM121, NOPCHAP1, ZNF383, UBR5, THG1L, CCDC174, UBXN7, EIF3M, RAB8A,
PIK3CD-AS2, WRN, KHNYN, RAD18, ZSCAN20, TOPBP1, VHL, ZNF780A, ERAP1, HAUS1, RFT1, GUSBP2, ARMCX6, CASP8AP2, SRP72, IKZF3, NKAP, PDCD2, TAF1A, LHX4, QTRT2, IRAK4, MED1, EVI5L, RFC5,
COPB1, ZBTB24, EIF3E, IFIH1, METTL25, BFAR, NOP14, BTLA, ZSCAN16, MIA2, ADPRM, ATAD5, IRAG2, MED30, CENPC, LMNB1, ELOA-AS1, KTI12, POLR1E, KLLN, XRCC5, ATP11B, TRNAU1AP, PRIM1, PI4K2B,
ZBTB2, CDK12, DBR1, EDRF1-AS1, CTDSPL2, ZNF317, TMEM131, DLEU2, P2RY10, ZNF234, PRIMPOL, SMG1P3, TGIF2, XRN1, ZNF623, CYP20A1, NUP37, MT-ND3, EXOSC3, SEC23IP, CD40, ENTPD7, SND1, UBR2, DEK
